Regulation of Cholesterol Biosynthetic Process (GO:0045540)
Homo sapiens, Enrichr library GO Biological Process 2026

Set type: genes annotated to a Gene Ontology biological process
Resource: http://www.geneontology.org/

Genes (25):
- ABCA2 (ATP binding cassette subfamily A member 2)
- ABCG1 (ATP binding cassette subfamily G member 1)
- APOE (apolipoprotein E)
- AQP8 (aquaporin 8)
- CHLSN (cholesin)
- ERLIN1 (ER lipid raft associated 1)
- ERLIN2 (ER lipid raft associated 2)
- FGF1 (fibroblast growth factor 1)
- GNAI1 (G protein subunit alpha i1)
- GPR146 (G protein-coupled receptor 146)
- INSIG1 (insulin induced gene 1)
- KPNB1 (karyopherin subunit beta 1)
- LPCAT3 (lysophosphatidylcholine acyltransferase 3)
- MAPK1 (mitogen-activated protein kinase 1)
- MARCHF6 (membrane associated ring-CH-type finger 6)
- MBTPS1 (membrane bound transcription factor peptidase, site 1)
- MBTPS2 (membrane bound transcription factor peptidase, site 2)
- PAQR3 (progestin and adipoQ receptor family member 3)
- PRKAA1 (protein kinase AMP-activated catalytic subunit alpha 1)
- PRKACA (protein kinase cAMP-activated catalytic subunit alpha)
- QKI (QKI, KH domain containing RNA binding)
- SCAP (SREBF chaperone)
- SEC14L2 (SEC14 like lipid binding 2)
- SREBF1 (sterol regulatory element binding transcription factor 1)
- SREBF2 (sterol regulatory element binding transcription factor 2)
